Set: PMC7651862 F8
Species: Homo sapiens
Database: Enrichr library PFOCR Pathways 2023
Study: PMC7651862
Set type: genes read from a pathway figure of a published paper
Resource: https://pfocr.wikipathways.org/

Genes (9):
- CCND1 (cyclin D1)
- CD44 (CD44 molecule (IN blood group))
- GSK3B (glycogen synthase kinase 3 beta)
- LEF1 (lymphoid enhancer binding factor 1)
- MMP7 (matrix metallopeptidase 7)
- PTEN (phosphatase and tensin homolog)
- TCF4 (transcription factor 4)
- TRIM37 (tripartite motif containing 37)
- TWIST1 (twist family bHLH transcription factor 1)
